microRNA: gga-miR-217-3p
Species: Gallus gallus
Database: miRDB v6.0
Method: targets predicted by MirTarget, scored from 50 to 100; a score above 80 is most likely real

Predicted targets, score 80 to 90 (57):
ZAP1, KANK3, COQ2, HACD1, ABRAXAS2, CLDN8, SAG, CPEB2, CHMP7, PEX3, CCDC166, FUT9, ARL8B, FBXL15, GEMIN5, NPR3, EIF5B, PHF20L1, ADAL, PARG, AUH, PROK1, RPUSD4, CAMK1G, TRABD2A,
MAPK10, ORC1, NOC4L, C1orf53, FBXL17, BMP2K, KCTD8, SLC6A14, THSD7A, RRAD, MTX3, CLDN11, AGPAT3, CLDN18, RFLNB, CCKAR, SLC22A15, OSBPL8, GREB1, NOM1, SMYD3, LAMP1, SMOC1, SLC39A9, CFAP161,
TMEM98, MESDC2, PARD6G, SRGAP2, SLC19A2, SIPA1L2, SNX29

Predicted targets, score 90 to 100 (16):
MAP3K2, KTN1, BMP3, NME6, CEP135, KIAA0753, NUMB, PAICS, SEMA3A, VPS4B, ACSL4, EEF1AKMT1, AADACL4B, CD200, TANC2, TTC27

Transcript models since retired from RefSeq, score 80 or more (51):
XM_003641730, XM_004937583, XM_004941125, XM_004945079, XM_015276824, XM_015276828, XM_015276829, XM_015276831, XM_015276833, XM_015276835, XM_015276836, XM_015277314, XM_015277315, XM_015277316, XM_015278046, XM_015278437, XM_015278610, XM_015278612, XM_015278614, XM_015279854, XM_015279855, XM_015279856, XM_015279857, XM_015279858, XM_015279859,
XM_015279860, XM_015279862, XM_015280248, XM_015282413, XM_015282751, XM_015282752, XM_015283165, XM_015284394, XM_015284396, XM_015284397, XM_015284398, XM_015286808, XM_015286943, XM_015288465, XM_015288466, XM_015288984, XM_015290373, XM_015290617, XM_015293177, XM_015293960, XM_015299045, XM_015299047, XM_015299379, XM_015299381, XM_416756,
XM_420564
